# regulation of synaptic vesicle fusion to presynaptic active zone membrane

Organism: Canis lupus familiaris
Source: Gene Ontology annotations
Aspect: biological process
Evidence codes: IBA biological aspect of ancestor; IEA electronic annotation

Any process that modulates the frequency, rate or extent of synaptic vesicle fusion to the presynaptic membrane.

Genes annotated directly (5):
- CPLX1 (complexin 1): involved in, IBA
- CPLX2 (complexin 2): involved in, IEA
- CPLX3 (complexin 3): involved in, IBA; IEA
- CPLX4 (complexin 4): involved in, IBA
- RAB3A (RAB3A, member RAS oncogene family): involved in, IEA

Further genes annotated to more specific terms (8):
A0A8I3NAH0, DOC2B, RPH3A, SYT11, SYT13, SYT2, SYT4, SYT8

Identifier: GO:0031630
Synonyms: regulation of synaptic vesicle fusion to pre-synaptic membrane; regulation of synaptic vesicle fusion to presynaptic membrane
Parent terms: is a regulation of vesicle fusion; is a regulation of synaptic vesicle membrane organization
Regulates: regulates synaptic vesicle fusion to presynaptic active zone membrane
Child terms with annotated genes: positive regulation of synaptic vesicle fusion to presynaptic active zone membrane (8)
